Transcription factor: ZNF618 (zinc finger protein 618)
Species: Homo sapiens
Database: ChEA3 tissue library, endocrine glands
Content: genes co-expressed with the factor in samples of this tissue

Co-expressed genes (300):
RP11-717K11.2, MAEA, PPP4R3A, FAM86C2P, FAM86JP, SLTM, CRLS1, TRIM55, NDUFAF4P3, FBH1, SNRNP200, RP11-337A23.5, VILL, CYP2D7, CTA-253N17.1, TMEM240, PHACTR2P1, KCTD9P1, ZNF438, URGCP, PGAM3P, BBS1, RP11-507K13.6, RPL38P4, ABCB6,
MT1H, PRRT1, YWHAEP7, CTC-260E6.9, HIGD1C, BARHL1, RP11-259P6.3, GAGE2A, HMGB1P44, CCDC28A, OR13G1, LHX5, EDDM3B, KB-1562D12.3, EXOC3L1, OR5AK1P, CPA2, RP11-534L6.3, KRTAP3-1, GAGE12F, GAGE12G, AC254788.1, RP3-509I19.1, PPIAP3, RP11-53I6.1,
RPS15AP38, RP11-107C16.2, DNAJB1P1, RP11-460G11.2, RBMS1P1, RP11-269C4.1, RP11-323I15.3, SINHCAFP2, GAGE13, LGALS7, RP11-157L10.1, RPL31P63, SPRR2A, NDUFB9P2, PCMTD1P1, MT2P1, CTD-2265D6.2, AC105399.2, RAC1P3, RPL23AP8, PGBD4P8, ATP5MGP5, CTD-2347I17.1, GOLGA6L11P, PTP4A1P4,
RP11-61G24.1, LRRC55, ACRV1, RPL17P1, RP11-283C24.2, RAD21, RP11-256G5.1, HSPE1P1, RP11-126O22.10, DYNLL1P6, NDUFAF6, RP11-241F15.7, RP11-216N21.2, RPF2P1, RP11-618N24.1, MARCHF11, SLC25A3P1, TUB, MT1B, ARPC3P2, RP11-671E7.1, SUB1P3, DBIL5P2, DHX9, TRAF6P1,
SOAT2, SPRR2D, MT1HL1, RP11-244N20.7, RPL23AP6, EIF3KP1, SNRPCP20, ANAPC4, GAGE2E, FAM220BP, RP11-369K16.1, RP3-415N12.1, RP11-476M19.1, ALDOC, AC072061.2, PPP1R26, RPL23AP80, CTD-2014N11.1, PRTN3, SAMD7, FMO4, AC092642.1, ABCG5, GOLGA6L17P, RP11-175P13.3,
SCGB2A1, NAT2, ZBTB8OSP2, RPL11P5, MTM1, RP11-768G7.1, FAM220CP, RAET1K, NKX1-2, PPP1R14BP3, CRHR1, CXXC1P1, ARL5A, ZNF512B, RPL31P33, EFHB, FAN1, RP11-23F23.3, DPPA5, ACKR4, FBXW10B, HSPA8P16, SYNCRIP, SLC39A5, MED16,
MACO1, TAB1, HPS6, CUZD1, RNASEL, RPP25, CACHD1, ZFYVE28, CTD-2022H16.3, LILRB3, AC104978.1, RP3-467N11.2, SMC1A, CTD-2528L19.4, TATDN2, RPS2P44, CH17-13I23.3, POF1B, UBTF, EP400, RP11-764I5.1, CFL1P1, BRMS1L, ADAR, ALDOAP1,
RPL17P43, TBCD, MADD, AKAP1, RMND1, GCN1, RP11-448G4.2, RP5-1120P11.4, USP47, VANGL1, PI4KB, RPL23AP17, EMBP1, UBA52P5, CYFIP1, FAHD2CP, CPOX, BLTP2, DROSHA, HSPE1P18, RPL7P39, RP11-299L17.1, MRPL17, KCTD1, LARP1,
RPL32P28, BRPF1, PNPO, SRRM2, TTC27, PPIAP32, RP11-163G10.2, DSTN, NAP1L4P3, C2CD5, TRIAP1, CHRFAM7A, FYCO1, RP11-297B17.2, RPL18AP8, WDR41, SMARCA5, GNPAT, RNF214, DCAF8, RANP5, RP11-260N14.1, AC007365.4, POLR3GL, COX7A2P2,
AP000361.2, RPS2P48, ARV1, HERC3, RPL12P28, PTPN13, DHX9P1, RP11-296O14.1, SAFB, SMARCA4, GDF5, CCAR2, GKAP1, SPECC1L, RNPEP, CAAP1, WRNIP1, DDB2, DCAF1, USP7, HNRNPCP6, WDR48, ZNF704, MCCC2, TBC1D9B,
RP11-2J18.1, DGKQ, RP11-480N24.4, NUCKS1, RAC1P5, TRAP1, SRM, RP11-574F21.3, FAIM2, ZNF318, YWHAEP5, ANKRD11, ILF3, LRRCC1, OR2J3, TPSG1, CSNK1A1P1, ATP5MGP2, RPL23AP91, C8orf44-SGK3, AP3D1, UBE2O, STON1-GTF2A1L, AP000797.2, PTPRJ,
PIK3C2B, MAPKAP1, KAT8, RP11-60C6.5, IDE, CDC42BPB, NDUFB10P1, BIVM, HSPE1P9, DCTN4, HNRNPD, YEATS2, TMEM218, ALG5, SLC35G5, PFN2, RPL7AP58, DRAM2, RPS10P27, DNTTIP1, B3GALT5, THAP4, NAP1L1P3, FAM120A, ATP5MC1P7
